regulation of presynapse assembly (GO:1905606)
Mus musculus, miEAA, GO Annotations indirect mature

microRNAs (69):
mmu-miR-669h-3p, mmu-miR-669c-3p, mmu-miR-329-3p, mmu-miR-3059-5p, mmu-miR-135a-5p, mmu-miR-324-3p, mmu-miR-7008-3p, mmu-miR-675-3p, mmu-miR-669j, mmu-miR-448-3p, mmu-miR-136-5p, mmu-miR-7b-5p, mmu-miR-16-5p, mmu-miR-1199-5p, mmu-miR-495-3p, mmu-miR-124-3p, mmu-miR-466f-3p, mmu-miR-10b-5p, mmu-miR-7a-2-3p, mmu-miR-297b-5p, mmu-miR-17-5p, mmu-miR-10a-5p, mmu-miR-883b-5p, mmu-miR-758-3p, mmu-miR-5128,
mmu-miR-9-5p, mmu-miR-218-5p, mmu-miR-362-3p, mmu-miR-1192, mmu-miR-466g, mmu-miR-106a-5p, mmu-miR-223-3p, mmu-miR-3113-5p, mmu-miR-149-5p, mmu-miR-592-5p, mmu-miR-466l-3p, mmu-miR-27a-3p, mmu-miR-297a-5p, mmu-miR-19b-3p, mmu-miR-466q, mmu-miR-7026-3p, mmu-miR-669k-3p, mmu-miR-541-5p, mmu-miR-340-5p, mmu-miR-3082-5p, mmu-miR-511-3p, mmu-miR-467f, mmu-miR-20a-5p, mmu-miR-694, mmu-miR-344d-3p,
mmu-miR-410-3p, mmu-miR-691, mmu-miR-129-5p, mmu-miR-669i, mmu-miR-3074-5p, mmu-miR-297c-5p, mmu-miR-21a-3p, mmu-miR-15a-5p, mmu-miR-344e-3p, mmu-miR-8114, mmu-miR-7a-1-3p, mmu-miR-669n, mmu-miR-6902-3p, mmu-miR-200b-3p, mmu-miR-183-5p, mmu-miR-466i-3p, mmu-let-7b-5p, mmu-miR-425-5p, mmu-miR-26a-5p
